Organism: Drosophila melanogaster
Source: FlyEnrichr library GO Biological Process GeneRIF Predicted zscore
Set type: genes predicted for the term from their co-expression with genes already linked to it

Genes (101):
Acam, Acp26Aa, Acsl, Alas, Aldh, ATP7, bb8, betaTub85D, betaTub97EF, capu, Cdlc2, CG14740, CG33791, chb, CLIP-190, Clk, cmb, cry, CSN1a, Cul3, CYLD, D2hgdh, speck, Duba, eas,
eIF4E3, Eno, Erk7, Est-6, Esyt2, exu, Fmo-2, Gal, Gk1, Gpdh1, hmw, Hsp60C, Idh, Irk2, jar, Kank, kat-60L1, kermit, Klp59C, Klp59D, knon, Lkb1, lobo, loqs, Lpin,
LpR1, mAcon1, MCPH1, Men, Mfe2, mfrn, mib2, mil, Miro, Mlp84B, mlt, Mpc1, Mst77F, mxt, Myo61F, Nep4, Nha1, Ntf-2r, orb2, Pcyt2, pHCl-2, Pi4KIIalpha, Pink1, Pkd2, Prosalpha4T1,
Prosalpha6T, ProtB, Rhau, Rim2, Root, Sac1, Sirt2, smp-30, Srpk79D, Strip, tilB, tio, toc, Treh, twin, Ubi-p63E, Ucp4C, Vha55, vis, wash, wat, wdp, YME1L, yuri, Zasp52,
Zasp66

Set: phosphatidylethanolamine biosynthetic process (GO:0006646)
